nucleoside diphosphate kinase activity
Bos taurus, Gene Ontology annotations

Catalysis of the reaction: ATP + nucleoside diphosphate = ADP + nucleoside triphosphate.

Identifier: GO:0004550
Synonyms: nucleoside-diphosphate kinase activity
Parent terms: is a phosphotransferase activity, phosphate group as acceptor; is a nucleobase-containing compound kinase activity
Aspect: molecular function
Evidence codes: IBA biological aspect of ancestor; IEA electronic annotation; ISS sequence or structural similarity

Genes annotated directly (10):
- AK1 (adenylate kinase 1): enables, IEA; ISS
- AK4 (adenylate kinase 4): enables, IEA; IBA; ISS
- AK5 (adenylate kinase 5): enables, IEA; ISS; IBA
- AK7 (adenylate kinase 7): enables, IBA; IEA
- AK9 (adenylate kinase 9): enables, IEA; IBA
- CMPK1 (cytidine/uridine monophosphate kinase 1): enables, IEA; ISS
- CMPK2 (cytidine/uridine monophosphate kinase 2): enables, IEA; IBA
- NME1 (non-metastatic cells 1, protein (NM23A) expressed in): enables, IEA; ISS; ISS (has input UDP(3-); has output UTP(4-)); ISS (has input dTDP(3-); has output dTTP(4-)); 1 more
- NME2 (NME/NM23 nucleoside diphosphate kinase 2): enables, IEA; ISS; ISS (has input dTDP(3-); has output dTTP(4-)); IBA
- NME4 (NME/NM23 nucleoside diphosphate kinase 4): enables, IEA; IBA

Genes annotated directly: enables, IEA (6):
AK8, NME5, NME3, NME9, NME6, NME7
